Organism: Homo sapiens
Source: Enrichr library Rare Diseases GeneRIF Gene Lists
Set type: genes associated with a disease
Resource: https://www.ncbi.nlm.nih.gov/gene/about-generif

Genes (15):
MAPK3 TLR4 HLA-DRB1 MAPK14 HLA-A INS HLA-DRB5 MAPK1 HLA-B MAPK8 HLA-DQB1 HLA-C TAP2 TAP1 TLR2

Gene set: Alveolar echinococcosis
